NKX2-4 (NK2 homeobox 4)
Homo sapiens, ChEA3 tissue library, prostate

Content: genes co-expressed with the factor in samples of this tissue

Co-expressed genes (300):
TRNP1, CTBP2P4, BARHL2, NKX2-1, SBK3, RP11-187C18.4, SLC6A6, PNMA2, KIRREL2, LHX1, PDE4A, IGFBPL1, KCNQ3, NQO1, PITX3, CACNG6, COCH, SLC25A21, EDIL3, UCHL1, CDRT15P14, LHFPL4, ALDH3B1, CT83, SHISA7,
PRDM13, KCNK15, GLS, SFTA3, SMOX, PLPPR3, XXBAC-B444P24.10, EPDR1, G6PD, B4GALNT1, LRRC20, MGAT5B, CTSL, CTSA, SHISAL1, HORMAD2, HPCAL1, TPGS2, PLEKHG4, MELTF, ATP10A, PLAAT1, SEMA4B, LPCAT1, RHOF,
TXNRD1, ARRB2, SLC39A1, SHC1, OSMR, NKX2-8, DPY19L1, RP3-407E4.4, RAB31, GRAMD1B, KLHDC2, AC007325.2, LY6K, MLNR, SRXN1, CYP2S1, CD99L2, RPSAP71, LMO3, WFDC10B, CHRNB1, MFSD12, MFF, EMID1, GKN1,
RP11-5P18.10, TRIM16L, PITPNM2, MEIS3P1, AKR1E2, HEATR5A, YWHAEP7, C11orf86, ZNF280A, FMNL1, TMEM215, PEPD, TMEFF1, USP44, ADD2, EFHD2, AXL, PTCHD3P3, RP11-535M15.2, ARL14EPL, AGPAT2, CDKN2A, TMX1, RFLNB, SNX6,
MBIP, BTG4, ARPC1B, GCLC, RP1-186E20.1, RNF212, MMP17, MED15, PTGES, LLGL1, OSGIN1, TGM2, CABYR, MEGF9, CTDNEP1, RPL36AP15, MTCL1, LRRC61, ASPNAT, FRMD5, S1PR4, PCDHA6, VAT1, FHOD1, MYO3A,
NFE2, PRKCG, BRDT, PRTFDC1, MPPE1, UBQLN4, NAPSA, FOXE1, PYGL, KRT8P18, CTBP2P6, FOXD1, CTSLP1, CFL2, ICAM1, SGCE, CNTNAP1, CALB2, FLII, DPP9, SCFD1, PIP5KL1, FGFR4, ZIC1, HNRNPUL1,
MAFG, SLC4A2, PKM, LRFN4, ANKRD13A, SYT12, NNMT, SHKBP1, HOXB9, ANKRD33B, PALM2AKAP2, TCF3, MGAT2, ADORA1, VWA7, RP11-100G15.7, SNRPCP1, CYCSP6, NIFKP8, PROS1, FAM167A, PDE4DIPP1, SH3KBP1, NPC1, RAB34,
ANKRD29, CERCAM, KLRF1, CH17-262O2.1, CSF1, PCDHA2, MYEOV, ARHGAP45, RASGEF1A, PCDHB6, NXN, MTRR, DCAF15, RUSC2, LZTR1, MEIS3P2, CRIM1, ACTG1P11, ACTG1P2, KIFC3, NCEH1, QNG1, AIFM2, CTD-2319I12.3, FBXO17,
DHX37, BCL2L13, IL27RA, PSORS1C2, GNA12, SLC9A5, TBC1D3P1, PSAP, SLC22A31, PIP5K1A, BMI1, PSMA6, DLX4, ENTREP3, AMFR, CPNE2, FAM24B, SIRPAP1, TOR4A, TEX36, MGAT4B, PPP1R14BP2, CIZ1, CD70, NCSTN,
YY1, MYBL1, MSLNL, CH17-8C20.5, RP4-765C7.2, ACTB, WSCD1, RPRD1A, FOXA3, DMRT3, ARHGAP5, PHF19, KIRREL1, LMNB2, PI4KAP2, PFN1, AIFM3, RARRES2P11, MTND4P12, CAVIN1, CARM1, RTN4R, PRSS33, HMGA1P3, AMOTL2,
DDX43, RP11-686D22.3, NUDT5, NOL6, WDR18, CCDC71L, HABP4, SFTPB, UBASH3B, C19orf33, ABHD15, NAGS, POLE2, RPL31P11, PVR, CHST15, CH507-236L23.2, CH507-338C24.2, RAVER1, TAL2, RPS10P27, CRKL, CDC37P1, PDLIM2, DNAAF2,
WDR1, HMGA1, WFDC13, HMGA1P5, NIBAN2, BCAT1, SNTB1, CHMP1B, AKR1B1, ATP6V1E1, RRP1B, ERI1, PPP1R26, P2RY6, CD79A, PLIN3, PLEKHG4B, AGBL5, HMGB3, POLRMT, ANKS6, RP11-736N17.11, ZNF74, TNFRSF1A, TRIP13
